Curated Gene Ontology annotations of one organism
Evidence codes: ISS sequence or structural similarity

mitochondrial inner membrane (cellular component, GO:0005743)
- MT-CYB (Cytochrome b): located in, ISS

Organism: Corvus corax
